Gene list: Thrombosis of cerebral veins
Species: Homo sapiens
Database: Enrichr library DisGeNET
Set type: genes associated with a disease
Resource: https://www.disgenet.org

Genes (18):
ANXA2 APLP2 APOE F2 F5 GLA GPX3 JAK2 MTHFR PDE4D PLIN1 PRH1 PRH2 PRKAR1A PROC PROS1 SERPINC1 SERPINE1
